# Sertoli cell development (GO:0060009)

Organism: Homo sapiens
Source: miEAA, GO Annotations indirect mature

microRNAs (1):
hsa-miR-615-3p
